Organism: Mus musculus
Source: miEAA, miRTarBase mature

microRNAs (2):
- mmu-let-7b-5p
- mmu-miR-297a-5p

microRNA set: Kctd21
